Organism: Homo sapiens
Source: miEAA, NPInter mature

microRNAs (1):
- hsa-miR-342-3p

microRNA set: TMEM98
